nuclear origin of replication recognition complex
Drosophila melanogaster, Gene Ontology annotations

A multisubunit complex that is located at the replication origins of a chromosome in the nucleus.

Identifier: GO:0005664
Synonyms: eukaryotic ORC; nuclear ORC
Parent terms: is a origin recognition complex; is a nuclear protein-containing complex; part of nuclear chromosome
Aspect: cellular component
Evidence codes: IBA biological aspect of ancestor; IDA direct assay; IEA electronic annotation; IPI physical interaction; ISS sequence or structural similarity

Genes annotated directly (6):
- Orc1 (Origin recognition complex subunit 1): part of, IDA PMID:10346817; IPI PMID:25762138; IBA; IEA
- Orc2 (Origin recognition complex subunit 2): part of, IDA PMID:10346817; IPI PMID:25762138; IBA; ISS PMID:7502079
- Orc3 (Origin recognition complex subunit 3): part of, IDA PMID:10346817; IPI PMID:25762138; IEA; IBA
- Orc4 (Origin recognition complex subunit 4): part of, IDA PMID:10346817; IPI PMID:25762138; IBA
- Orc5 (Origin recognition complex subunit 5): part of, IDA PMID:10346817; IPI PMID:25762138; IBA; ISS PMID:7502079
- Orc6 (Origin recognition complex subunit 6): part of, IDA PMID:10346817; IPI PMID:25762138; IEA; IBA
